Organism: Candida dubliniensis CD36
Source: Gene Ontology annotations
Aspect: cellular component
Evidence codes: IEA electronic annotation

Genes annotated directly (2):
- CHC1 (clathrin heavy chain): part of, IEA
- CLC1 (Clc1p): part of, IEA

GO term: clathrin coat of coated pit
The coat found on coated pits and the coated vesicles derived from coated pits; comprises clathrin and the AP-2 adaptor complex.
Identifier: GO:0030132
Parent terms: is a clathrin coat; is a plasma membrane protein complex; part of clathrin-coated pit
